asparagine transport
Mus musculus, Gene Ontology annotations

The directed movement of asparagine, alpha-aminosuccinamic acid, into, out of or within a cell, or between cells, by means of some agent such as a transporter or pore.

Identifier: GO:0006867
Parent terms: is a neutral amino acid transport; is a carboxylic acid transport; is a nitrogen compound transport
Child terms with annotated genes: L-asparagine import across plasma membrane (1)
Aspect: biological process
Evidence codes: IBA biological aspect of ancestor; IEA electronic annotation; ISO sequence orthology; ISS sequence or structural similarity

Genes annotated directly (3):
- Slc38a9 (solute carrier family 38, member 9): involved in, ISS; IEA; ISO
- Slc38a7 (solute carrier family 38, member 7): involved in, ISS; IEA; ISO
- Slc38a3 (solute carrier family 38, member 3): involved in, ISS; IBA; ISO; IEA

Genes annotated directly: involved in, IEA (5):
Slc38a1, Slc6a15, Slc38a5, Slc38a2, Slc38a4
